GLIS1 (GLIS family zinc finger 1)
Homo sapiens, ChEA3 tissue library, lung

Content: genes co-expressed with the factor in samples of this tissue

Co-expressed genes (300):
UBE2M, AMMECR1L, ZNF536, C1orf94, AP000357.4, RPS4XP3, PAPOLB, ATG4A, RP11-435I10.4, RP11-133K1.1, ALG3, TMEM233, ZNF605, RP11-112J1.1, ZC3H8, FUT2BP, PLD4, MPPE1, CABLES2, TTC8, COX15, GOLGA8G, RP11-34P1.1, CALCB, SMARCD3,
YY2, RP11-74C1.2, CNOT6, PLA2G5, TAF1, SESN2, MBD3, USP3, HMGB1P8, COX6A1P2, GPAT3, ACOT7, CLGN, GOSR2, ADAM29, RPL15P2, ANKFN1, PAQR7, BORCS7, GOT1, TARM1, PRKAG2, C1orf159, RP11-111H13.1, RPS3AP44,
ZNF701, RP11-819M15.2, CFAP74, WBP4, POLD4, RP11-889L3.1, SPRTN, ZRANB1, INO80B, EOLA2, SAP130, UROD, TSEN15, EIF1AXP1, RIMKLA, DND1, PALB2, SRR, SLC35E4, SMUG1, FBXL8, ZNF503, C22orf39, FAH, TCP1,
PLA2G10, MRTO4, CYP3A43, RASD2, CTD-2528L19.3, PPHLN1, WFDC8, NTPCR, PDE4C, POLR3E, SLC18B1, RP11-864N7.2, RPL12P38, SFPQ, HAP1, GAL3ST4, VTI1A, RP11-15G8.1, RPL10AP6, LUC7L, ZFYVE19, CSRP3, TCEAL4, SPOP, CCDC9B,
PFAS, INTS3, MND1, KCNJ10, RAB22A, BNIP3P37, KCNJ12, ATG10, RTN4, NIP7, SAT2, NMT2, KCTD19, ATP6V0D1, AURKA, AVEN, FASTKD5, RUNDC1, KLHDC2, LGALS1, PGAM1, ADO, CTD-2521M24.4, CNRIP1, A1CF,
ZNF619, RP11-286N22.8, AGMO, GTF2IP11, GEMIN8, RAB1B, ALKBH3, TRAPPC2L, EIF1AX, AC090498.1, MRPL47, GTF2H2B, CABP7, RPS27A, STK16, SGO2, RUSC1, GBE1, CSAD, ABHD17B, KCTD21, AC012454.4, DDTL, RP11-561B11.2, RNF181,
PHLDB3, MAP1A, YIPF3, ANKS6, TPRN, PTN, PHLDA3, RPL23AP87, SMAD9, CNPY2, BICD2, LINC03042, ITSN1, DRP2, AGGF1, PAMR1, TUBGCP2, DRG2, LRRC41, PCOLCE, LRRC47, SFR1, ERMN, SKA1, RP11-153I24.5,
RPUSD3, DBN1, MRPS25, GPAM, CLMP, RP13-130D24.1, RUMY2, TFDP2, RNF112, PSG5, SPECC1L, LYRM4, PLTP, SGCB, MIS18A, SIM1, RBPJ, CEND1, NALF1, HTRA1, NCS1, RP11-722G7.1, SALL1, SAP30, MOSMO,
RP11-297L17.6, CBX5, YY1AP1, ZBED3, LPP, PGA5, DNAH10OS, MCC, MVB12A, CABP4, NEUROG2, FABP7, MAP3K12, FSAF1, KIF4A, CHN1, MMP2, RP11-49K24.6, BTBD2, CREB3L1, TAC3, UBL5, CFAP97D1, MIB1, ZNF69,
CHRNA1, CIMIP2A, DSEL, ISG20L2, CYTL1, USP6, TMEM35A, RASL11B, GPR82, CCNF, KIF3B, EMC1, ARMCX2, ECM1, RAB21, TMEM158, PIN4, CPA4, KRTAP4-2, SREK1, LIPT1, FBXO24, HAPLN4, NOP14, INSYN2B,
TNFRSF10D, LRRC17, MED7, EIF3A, METRN, UQCRHL, COL13A1, PRDM8, CCNB3P1, PCBP4, SEPTIN11, MSI1, CAP2, NUCB2, PKIG, P3H1, GLT8D2, CAV3, KRT42P, POU6F1, SYT11, GPSM1, FRMPD4, RP11-252A24.2, COPZ1,
ZCCHC24, CD248, VWCE, SEC24D, PCDHGA7, IPO5P1, DNAJC15, STOML1, SNCAIP, SNPH, KRTAP1-3, HS3ST3A1, RBM24, DGKI, RMP64, GREB1, TFIP11, FBXL7, SUDS3, IDNK, ULBP3, P4HA2, KRTAP9-2, PCDHGB3, TSPAN5
